him-17 (High Incidence of Males (increased X chromosome loss))
Caenorhabditis elegans, ChIP-Atlas target genes

Method: ChIP-seq peaks within 1 kb of the transcription start site, averaged over public experiments; at most 1,000 genes are listed

Genes ranked by mean peak score (1000):
oxy-5, dhhc-11, pqn-70, T25B9.12, T25B9.9, zhp-3, R07E4.5, R07E4.3, R148.4, zen-4, far-4, mrpl-15, attf-6, T21B10.3, rack-1, srw-90, Y55F3AM.21, vps-18, T12C9.7, sec-16A.2, pen-2, rab-7, mex-1, W03C9.5, mtr-4,
catp-6, zim-3, zim-2, zim-1, fbxc-45, praf-3, nap-1, rps-17, gex-3, cox-6A, Y54E2A.8, ani-3, Y43F8C.13, evl-14, dcn-1, vha-4, perm-1, T01H3.5, npp-9, golg-4, F59A2.5, istr-1, K10C8.4, mcm-7, hpo-18,
figl-1, oma-1, C09G9.5, mrck-1, Y73B6BL.289, hrpr-1, ccar-1, rbc-2, ndua-8, Y54F10AM.15, F55A11.8, F55A11.7, mtrr-1, C46A5.6, C46A5.1, rps-5, nurf-1, kbp-3, ppm-2, fkb-2, ddx-17, aip-1, Y54G2A.12, skpo-1, F14E5.2,
aps-2, rps-4, Y43B11AR.3, rpl-19, egg-6, heri-1, F35C5.1, mdh-2, F20H11.4, F26F4.5, rpl-31, sac-2, gld-2, pir-2, ztf-3, rbr-2, Y61A9LA.12, pld-1, pid-5, coh-4, usp-3, rps-6, txbp-3, vtip-1, R03D7.2,
B0228.7, cct-6, alh-9, rps-3, sna-3, rpa-4, F59A3.2, smc-3, gly-9, eel-1, rps-7, vbh-1, mrpl-17, Y54E10A.6, patr-1, dna-2, rps-24, fzy-1, T07A9.14, F12A10.8, paqr-2, sec-8, Y106G6H.6, F09G2.1, mom-2,
zhp-2, ttr-53, oma-2, lotr-1, D1081.6, mfsd-13.1, imb-1, pid-1, C09D4.6, tag-340, coh-3, bmk-1, H05L14.2, dcp-66, otpl-7, F45F2.11, dgtr-1, C35D10.8, C35D10.7, lgc-44, sun-1, acl-8, H05C05.4, H05C05.1, daf-31,
K07H8.2, nucl-1, Y57G11C.5, ilkp-1, hars-1, T11G6.2, F36A2.12, unc-11, pgm-3, C48B4.11, egg-1, rsr-2, pqn-87, asb-1, tbc-20, sax-7, R02F2.7, R02F2.4, eef-1B.2, Y65A5A.2, prmt-1, cdkr-3, znf-598, msh-5, dnj-23,
crld-1, T24H10.4, hmp-1, hrpa-1, gyf-1, svh-1, nasp-2, hgrs-1, lmd-1, idha-1, copb-2, ppfr-1, arf-5, slfl-4, daf-18, garr-1, mrpl-40, attf-3, F54C4.4, rps-25, rps-13, nfx-1, Y39B6A.42, sgo-1, rpb-8,
rars-1, ooc-5, mvb-12, aspm-1, lipt-1, C06A6.4, era-1, T21C9.13, srp-7, rbm-39, atg-3, F20D6.9, frm-1, toca-2, atfs-1, cpg-1, rabn-5, dnpp-1, gld-3, T07F8.4, F10E7.11, T10C6.6, C50B6.3, C04G6.2, sdhd-1,
F35G2.1, nfi-1, nos-3, Y53C12B.1, clr-1, nduf-2.2, tag-123, T12G3.4, T12G3.2, tin-9.2, exos-4.1, dli-1, cnk-1, chs-1, T25G3.1, ntl-4, mut-16, npp-27, C49H3.4, emc-1, ahcy-1, bath-44, set-4, ubr-1, npp-11,
tre-1, dad-1, mex-6, R05D3.3, AH6.17, pcmd-1, dhhc-7, hrg-14, eif-2beta, F42H10.6, F42H10.3, lip-1, Y67H2A.2, Y67H2A.10, EEED8.3, EEED8.14, mms-19, hpo-15, rps-11, pnc-1, elli-1, prg-1, D2030.7, D2030.11, glh-2,
C55B7.11, cin-4, rod-1, pycr-4, tag-77, mes-6, cks-1, C09G4.4, klp-18, cogc-2, T20F5.6, T20F5.5, ego-1, phb-2, mrps-15, asg-1, ZK792.1, Y47G6A.31, dao-5, rbm-5, mrpl-23, fars-1, Y37H2A.10, T08B2.15, ess-2,
rpl-10a, Y71F9AL.9, F21F3.7, F21F3.6, unc-59, flp-16, W09C5.1, C50F4.4, nhr-86, lbp-9, rps-9, lsm-1, egl-45, kcmf-1, xbx-6, dnj-13, F54D5.9, smg-1, haps-1, dlat-2, C30H6.9, C30H6.8, F27D4.12, mesp-1, acdh-13,
imb-2, tmed-1, lex-1, tra-3, dld-1, nspg-9, xpa-1, iff-1, swsn-2.2, hop-1, ubq-1, znfx-1, cpn-1, F43H9.3, rpl-26, cpf-1, sec-61.A, rps-18, cng-1, F14H8.8, M04B2.4, rme-1, sqv-8, ZK1307.9, syp-5,
ogr-2, mom-4, let-268, syp-2, cox-16, T23B3.1, C24G6.8, C34B4.5, plin-1, cutl-6, W01A8.2, tcc-1, dnj-8, apd-3, chk-2, Y60A3A.19, puf-8, inx-14, spsp-1, C30G12.1, pus-1, cpg-4, K04C2.3, B0303.4, hadb-1,
C37C3.9, C37C3.2, C37C3.18, ubc-7, mjl-1, K04G2.12, lit-1, rpl-4, B0041.8, madf-6, C54G6.8, nop-1, nono-1, let-607, chc-1, ubc-14, gpi-1, tdc-1, K01C8.2, cwc-15, mogs-1, alh-3, F13H10.8, algn-5, Y45G5AM.9,
F46B6.5, F46B6.4, fnip-2, ZK973.11, ZK973.1, npp-15, C29E4.13, Y71F9AL.11, prdx-2, pgl-2, T28D6.6, Y32G9A.2, asd-1, T05F1.2, Y45G5AM.7, mtm-3, glh-1, Y52E8A.6, Y52E8A.2, atg-4.1, rpl-36A, nuo-1, nbs-1, C09H10.4, arid-1,
H14A12.3, mrpl-37, lin-38, snpc-1.4, W04A8.1, F44E2.10, clec-91, cep-1, ZK1320.9, ythc-2, syp-3, F39H2.3, vha-8, C17H12.2, sfxn-1.4, rpl-27, C53H9.3, C53H9.2, ttr-20, ama-1, T10B5.4, fbp-1, pes-9, R11H6.2, F26F2.7,
trcs-1, uvs-1, col-157, kdin-1, slfl-3, ivph-3, syp-6, mei-2, prpf-4, ekl-1, F02E9.7, memi-2, cyp-31A5, swsn-4, spo-11, nol-56, gpd-4, fic-1, ints-13, prom-1, vamp-7, Y53G8AR.8, Y53G8AR.6, T19H12.2, aptf-3,
rpl-23A.2, T10B11.8, C34B7.1, szy-20, C18E9.5, ruvb-1, memb-2, chd-1, lips-15, gcs-1, ceh-100, ptps-1, ain-2, T22D1.5, F44B9.8, rpn-1, ribo-1, his-55, his-45, F54E12.2, zyg-9, F22B5.6, Y54G11A.3, acs-13, Y65B4BL.6,
gfat-2, his-72, Y75B8A.33, rfc-1, pmp-3, F26F2.8, mdt-19, mif-3, eat-5, cri-3, rme-2, lact-3, gfl-1, nrde-1, nud-2, R11A5.3, K10C3.4, rpl-30, pab-1, rnp-8, pid-2, npp-18, snr-2, letm-1, W08E3.4,
toc-1, daf-41, C14C11.7, vha-3, vha-11, Y38F2AL.12, C53D5.5, dnj-25, puf-12, pas-7, pisy-1, chkr-2, T08D2.6, nuo-3, arl-8, Y57G11C.1147, zhp-1, wht-2, C10C6.13, R11D1.13, nssp-67, M01E5.3, cosa-1, Y71H2AM.11, acbp-5,
T16H12.3, T12D8.10, ppk-1, rnr-1, eri-9, C26E6.12, ubl-5, mtm-1, dcr-1, apc-2, lgc-20, strl-1, fubl-1, ZK792.7, B0304.4, B0304.2, rpl-38, rnh-1.3, psmd-9, hrpl-1, C44B7.11, wago-1, R06C7.2, mct-5, zfr-1,
fubl-2, F26D11.1, arp-1, memi-3, mekk-3, dhp-1, cpg-3, gasr-8, R31.2, W04A8.2, let-418, sdha-2, gpc-2, F26H9.5, nipa-1, skih-2, F01G4.4, col-132, let-716, atg-10, pqn-83, bli-4, ztf-15, Y14H12B.2, Y14H12B.1,
phf-10, nhr-15, Y71H2AM.6, rpn-8, mrps-6, mcm-6, R10E11.9, T03F6.3, clec-88, ani-2, gldi-8, melo-2, trap-4, ccf-1, acbp-6, tag-281, tag-280, T01G5.8, ubql-1, pdi-3, F40A3.3, F44E7.5, pges-2, iars-1, tat-4,
blos-4, T24H7.9, cpg-22, T10E9.14, rpl-18, dbn-1, unc-33, tin-13, fncm-1, DY3.8, met-1, hrpk-1, dnj-1, B0035.15, K07A1.17, K07A1.1, rpl-21, C14B9.10, pugs-1, vps-13D, Y39E4B.11, nex-2, F56C9.6, F56C9.3, C02F5.13,
E02H9.3, F27D4.7, cyld-1, F40F12.9, F53C11.5, F53C11.4, try-3, pcrg-1, paqr-1, gld-1, best-9, T23G11.4, E04F6.6, C54G4.9, otub-1, emc-2, C25D7.9, C25D7.10, rpl-8, calf-1, bcl-7, ccpp-6, aakg-1, xpo-1, set-17,
T21B10.4, him-5, dnj-20, ZK1307.8, D1086.5, D1086.3, ucr-11, C28A5.2, C28A5.1, ZK856.14, F41E6.12, F28F8.9, F28F8.7, ttr-15, srd-72, srd-71, ife-3, B0348.10, usp-50, Y59A8A.8, inos-1, otub-2, F10E7.2, com-1, phaf-1,
pgl-1, him-3, ZK858.5, F19B6.10, F19B6.1, ire-1, cul-1, D2045.5, ect-2, szy-4, Y45F3A.1, did-2, rml-1, arrd-13, F56C11.5, ppw-2, nhx-8, ubxn-3, sti-1, K09H9.7, drap-1, aagr-3, nssp-7, nuaf-3, F58D5.9,
egg-3, jtr-1, Y77E11A.7, kap-1, tag-335, ltah-1.1, hpo-12, vkmt-1, depd-5, rsy-1, nkcc-1, Y53H1A.2, W05H9.4, zif-1, rpn-6.2, F59B2.3, F59B2.15, lin-8, vha-10, coa-5, car-1, icln-1, cpna-3, Y50D4A.10, znf-706,
madf-1, ztf-9, ZK1098.6, ZK1098.2, sec-31, cbd-1, maa-1, C18D11.3, C48B4.6, ecps-2, H04D03.2, sel-1, mrps-5, sca-1, rei-1, ceh-19, Y41D4B.4, fip-1, ell-1, T07C4.3, fcd-2, Y41E3.8, epg-6, C49C3.15, F53F4.4,
dgk-4, Y17G9B.4, C04A2.15, hmg-1.1, R102.4, dhs-3, hacl-1, nstp-2, puf-5, mig-32, mdt-15, R12B2.6, R12B2.13, F11A10.6, M70.5, utp-20, wdr-60, twk-48, gpdh-2, C27F2.7, C27F2.10, sph-1, gyg-2, dkf-2, nmrk-1,
lst-4, pqn-21, cye-1, fcho-1, alh-6, nssp-71, ucr-1, ddx-15, pdxk-1, msra-1, K09H9.1, syx-16, gmn-1, Y75B8A.18, lnkn-1, famh-136, D1007.4, nssp-4, gcc-2, adk-1, C05C10.3, tat-3, mrpl-9, kin-3, gly-10,
set-22, pap-1, B0334.20, csk-1, Y57A10A.14, Y57A10A.13, idhg-2, C30F12.4, C30F12.3, scav-3, Y49E10.21, pie-1, swah-1, mbtr-1, Y48G1A.2, Y48G1A.1, bpl-1, nstp-4, F37D6.3, Y23H5A.2, mdh-1, F46E10.3, rplp-1, phb-1, rpl-27A,
zipt-9, T01D3.6, hrpk-2, cdk-2, rdl-1, K12D12.4, sys-1, algn-8, xpf-1, tars-1, kel-1, rpl-11.1, T22F3.2, ostb-1, guk-1, mrpl-54, F25H5.10, timm-17B.2, rps-8, grd-15, B0001.7, rpb-4, F43E2.11, F54F2.7, rab-8,
D1037.1, tra-1, par-5, M117.3, D2005.4, D2005.3, rpn-3, hsp-110, taf-12, nrps-1, col-63, ceh-8, hxk-1, D1044.6, D1044.1, cogc-5, nlp-56, melo-1, mzt-1, enu-3.3, hlh-6, rabs-5, rplp-2.2, popl-7, Y62E10A.24,
pop-1, bbs-4, orc-1, lin-5, dhs-11, rpn-2, etfb-1, C23G10.7, grl-10, tipn-1, rec-8, pgm-1, fog-1, fubl-4, pcbd-1, hrde-4, unc-101, cyp-25A3, C36A4.11, clh-2, spe-44, snpc-3.1, smz-1, puf-7, F39G3.3,
F13H10.6, rab-5, nmat-2, F54D10.5, eif-2A, C55C3.8, rsu-1, rps-2, C49H3.12, T09F3.2, mcm-3, fbxc-44, C16A11.2, spg-7, coq-2, F13D12.5, lin-41, scyl-1, Y75B8A.19, K03H1.7, wdfy-2, ham-3, gtf-2H3, Y54G2A.73, Y54G2A.28,
xpo-3, hrdl-1, C49H3.3, K09H11.9, spe-15, ZK1058.3, rev-3, Y37B11A.3, cku-80, gplb-1, K08E4.3, K08E4.2, zig-8, F59A6.11, spig-18, athp-1, C44B9.3, jhdm-1, nos-1, osm-3, cutl-14, W03F9.1, C25G4.3, C25G4.2, rpn-12,
rad-23, rplp-0, C06A5.8, tbca-1, eif-2gamma, ZK1320.7, tig-2, syp-1, F37C12.21, F37C12.10, puf-6, C38D4.10, gex-5, rpl-17, aps-3, Y48G8AL.7, gcy-35, T04D3.5, lst-1, C09D4.4, mex-5, hecw-1, elmd-1, F23C8.8, sftd-3
